Organism: Candida albicans SC5314
Source: Gene Ontology annotations
Aspect: cellular component
Evidence codes: IBA biological aspect of ancestor

Genes annotated directly (1):
- ESC4 (Esc4p): part of, IBA

GO term: Cul8-RING ubiquitin ligase complex
A ubiquitin ligase complex in which a cullin from the Cul8 subfamily and a RING domain protein form the catalytic core. In S. cerevisiae, Mms1p acts as the adaptor protein and substrate specificity is conferred by any of a number of different proteins.
Identifier: GO:0035361
Parent terms: is a cullin-RING ubiquitin ligase complex
